Compound: CEFIXIME ANHYDROUS
Species: Homo sapiens
Database: DGIdb

Targets (11):
- APEX1 (apurinic/apyrimidinic endodeoxyribonuclease 1): DTC
- POLI (DNA polymerase iota): DTC
- POLH (DNA polymerase eta): DTC
- KDM4A (lysine demethylase 4A): DTC
- APAF1 (apoptotic peptidase activating factor 1): DTC
- SIRT5 (sirtuin 5): DTC
- POLK (DNA polymerase kappa): DTC
- PLCG1 (phospholipase C gamma 1): DTC
- GLS (glutaminase): DTC
- TDP1 (tyrosyl-DNA phosphodiesterase 1): DTC
- SUMO1 (small ubiquitin like modifier 1): DTC
